# SOX10 (SRY-box transcription factor 10)

Organism: Homo sapiens
Source: ChEA3 tissue library, innate immunity
Content: genes co-expressed with the factor in samples of this tissue

Co-expressed genes (300):
ASIC2 NXPH1 CALB1 GPR179 RP11-797H7.1 OR2BH1P OR2T29 MTATP6P9 STK33 CACNB1 GABRA1 CDR1 FRA10AC1 ZNF638 ZMYM2 ABCG4 TNRC6C GRB14 OTUD3 CC2D2A RP11-790I12.3 GRID1 PPIG ENPEP ZNF445
GRIK3 ZNF704 GNL1 SYT16 OR9G1 KDM5B LRRTM1 GABRB2 KMT2A KCNIP1 EPB41L4A KALRN TBX10 GALNT8 UBTF SCN8A CTD-2027I19.2 PHF14 CHD3 TNKS BRINP3 GPAM NEGR1 ZNF804B MAGI2
NSD3 CADM2 ARHGAP35 MIB1 COLGALT2 GPSM2 DLGAP1 ARHGEF9 TERF2IP RGS6 FXR1 UBN2 RSF1 BSN SLC6A17 CSMD2 NUDT3 ZDBF2 AKAP9 TOX3 ARK2C RP11-956A19.1 ZC3H13 UNC5D FAM168B
TTC3 SMAD4 CHD7 PRRC2B STXBP1 LRRC4C ZNF711 PTBP2 OGA PEG3 KCNB2 CHST9 HTR1E MTND1P28 GALNT13 PCDH17 MTNR1B SS18L1 RABGAP1 ZNF300 NBEA BOD1L1 UBE3A GABRB3 GOLGB1
IRS1 ANP32A SETD5 SEC62 GRIN2B DYNC2I1 DLG2 LRCH2 KMT5B MTND5P1 ZFHX4 ADGRL3 DLG5 GOLGA6L9 ASXL3 NF1 CLSTN2 FAM184A ATP9A ZNF292 SMC3 GPR137C DDX6 MAGI1 SOCS7
SPTBN1 ZNF229 SAFB MYO5B ROBO2 PREPL USP47 FER STXBP5L DENND5B ABAT ZRANB1 PNN FSTL5 MTSS2 SCN3B TMEM178B SLC4A10 SH3BGRL2 CASD1 SEC61A2 SAFB2 EPHA5 MAGI3 PCDHA11
LRRTM2 POFUT4 FAM171B EML5 VAT1L MYO16 ATRX ZDHHC22 TENM1 CTNNA3 ABI2 SAMD1 NCKAP1 CDKL2 YES1 STX1B TRIM24 GRIA4 OPN5 NPR2 PTPRT IGSF11 STOX2 ERC1 C12orf76
WNK3 ARMH4 ZFYVE9 POU2F1 MTCO2P7 MRFAP1L1 ZMAT2 FIGN PPFIA3 DACH1 ILDR2 TP53BP1 LRP4 NR3C2 FBXO11 ENC1 CIMAP3 RFTN2 IRX5 SUGT1 ADCY5 SLC8A2 LUC7L2 NLGN3 TOP2B
NCAM2 ZC3H14 CEP250 PCDHA6 KIF5C CREBZF FAT3 LRP6 LIFR NGRN DYNLL2 DRP2 CDK5R1 MATCAP2 ADGRA3 SCN3A NOS1AP PCLO TRPC1 ZKSCAN1 KCND2 EPB41L4B GUCY1A2 YLPM1 AKAP6
TIAL1 ZNF608 PSD2 GNAS SDK1 MSI2 ADCYAP1R1 GRIA2 RP3-403A15.5 CNTNAP4 RIMS1 DZIP3 TNRC6A RAB6B ARMCX4 SYT13 CSRNP3 FREM2 SCAMP1 AGO3 PLPPR1 TRIM37 MLF1 NR2F2 ARL10
ZNF536 TCEAL7 CCDC181 CEP97 SCD5 SCRN1 AXIN2 PARD3 CEP290 NRXN1 DAB1 DNALI1 EPHA7 NOL4 PPP2R2B WNT3 PRKCI PAK3 LCA5 KDM1A PTPRN2 ATCAY CLVS2 PIP4K2B KIF5A
AKAP4 DOK6 PTPRZ1 KBTBD11 CXADR WNK2 MAP2 AGAP1 DLG4 NOVA1 SAMD8 LIPG PREX2 SORBS1 CNTN1 PLPPR4 VARS2 MEGF8 PCYT1B CSMD1 ZC3H6 PPP1R9A CADPS DZIP1 ADGRB3
